Ganglioside GM1 (d18:0/24:0)
Homo sapiens, Harmonizome dataset HMDB Metabolites of Enzymes

Link: http://www.hmdb.ca/metabolites/HMDB11885
Set type: metabolite
Association: protein-metabolite associations by manual literature curation
Measurement: association by literature curation

Genes (43):
B3GALT4 B3GALT5 B3GNT5 CD1A CD1B CD1C CD1D CD1E CPTP GBA2 GBGT1 GLTP GLTPD2 GM2A GPAA1 LBP NEU3 NPC2 PIGA PIGB PIGC PIGF PIGG PIGH PIGK
PIGL PIGM PIGN PIGO PIGP PIGQ PIGS PIGT PIGU PIGV PIGW PIGX PIGY PIGZ PLEKHA8 PLEKHA8P1 ST3GAL5 ST8SIA1
